AGPAT2 (Homo sapiens): relations recorded in MSigDB transcription factor motif sets

AGPAT2 has its expression controlled by ELK1; SP1.